Organism: Homo sapiens
Source: Enrichr library GTEx Tissues V8 2023
Set type: genes expressed above or below average in a tissue or tissue sample
Resource: https://gtexportal.org/home/

Up-regulated or higher (100):
GHSR LHX3 COL11A2 VWA7 C17orf107 DRD2 C14orf39 C21orf58 POMC HFM1 ADGRD2 TMEM244 GHRHR AHI1 RNF224 FBXO16 ARHGAP36 PCSK1N GH1 POU1F1 GNAS GJD2 NNAT COL9A2 IGSF1
GPR50 CCR10 CSH1 PHF21B CITED1 RTBDN OTOS EME2 OR13C2 ZNF10 FFAR4 PRL TBX19 C2orf15 NEUROD4 GAL NPTX2 CSHL1 TRHR FOXO6 SSTR5 REC8 GNB3 FICD SCG5
KSR2 PCDHB1 DMRTC1B CHGB CNGA3 NPHP4 KCNH6 DLK1 RIIAD1 CFAP47 RPH3AL VWDE SIX6 MYO15A BPIFB4 DGKK SPRED3 OR13C9 ASIC4 OR13C5 NAT16 CRHR2 TRPC3 INSM1 NLRP1
CFC1 HTATSF1 ZP1 BAIAP3 RIMBP2 GCK CDRT4 COL22A1 COQ8B ZFR2 ZSCAN1 ZNF667 CDKN2A LMX1A ARFGAP1 ASCL1 PROP1 TMEM61 TMEM63C C2CD4A TCP11X2 CHST8 KRABD3 FAM163A ABCC8

Gene set: Pituitary Male 70-79
